Post-translational protein modification
Homo sapiens, miEAA, miRPathDB Reactome mature

microRNAs (86):
- hsa-miR-26a-5p
- hsa-miR-200b-3p
- hsa-miR-148a-3p
- hsa-miR-6757-5p
- hsa-miR-182-5p
- hsa-miR-125b-5p
- hsa-miR-6732-5p
- hsa-miR-4295
- hsa-miR-145-5p
- hsa-miR-130b-3p
- hsa-miR-4758-5p
- hsa-miR-200c-5p
- hsa-miR-29b-3p
- hsa-miR-451a
- hsa-miR-18a-5p
- hsa-miR-30e-5p
- hsa-miR-424-5p
- hsa-miR-615-3p
- hsa-miR-3617-5p
- hsa-miR-6766-5p
- hsa-miR-877-5p
- hsa-miR-548ad-3p
- hsa-miR-208b-3p
- hsa-miR-92a-1-5p
- hsa-miR-29c-5p
- hsa-miR-331-3p
- hsa-miR-149-5p
- hsa-miR-30c-5p
- hsa-miR-221-3p
- hsa-miR-301b-3p
- hsa-miR-1276
- hsa-miR-127-5p
- hsa-miR-891a-5p
- hsa-miR-454-3p
- hsa-miR-6759-5p
- hsa-miR-222-3p
- hsa-miR-324-5p
- hsa-miR-4766-5p
- hsa-miR-6756-5p
- hsa-miR-301a-3p
- hsa-miR-19a-3p
- hsa-miR-195-5p
- hsa-miR-15b-5p
- hsa-miR-152-3p
- hsa-miR-1180-3p
- hsa-miR-218-5p
- hsa-miR-624-5p
- hsa-miR-499a-5p
- hsa-miR-6752-5p
- hsa-miR-193b-3p
- hsa-miR-186-5p
- hsa-miR-423-3p
- hsa-miR-30b-5p
- hsa-miR-651-3p
- hsa-miR-6507-3p
- hsa-miR-125b-1-3p
- hsa-miR-3185
- hsa-miR-6822-3p
- hsa-miR-130a-3p
- hsa-miR-155-5p
- hsa-miR-4312
- hsa-miR-299-5p
- hsa-miR-7110-5p
- hsa-miR-2054
- hsa-miR-4797-5p
- hsa-miR-324-3p
- hsa-miR-3666
- hsa-let-7e-3p
- hsa-miR-6835-5p
- hsa-miR-296-3p
- hsa-miR-15a-5p
- hsa-miR-760
- hsa-miR-92a-3p
- hsa-miR-503-5p
- hsa-miR-224-5p
- hsa-miR-100-5p
- hsa-miR-6842-5p
- hsa-miR-6078
- hsa-miR-497-5p
- hsa-miR-4475
- hsa-miR-571
- hsa-miR-34a-5p
- hsa-miR-16-5p
- hsa-miR-493-3p
- hsa-miR-146a-3p
- hsa-miR-1238-5p
